Organism: Xenopus laevis
Source: Alliance of Genome Resources disease annotations
Evidence codes: IEA electronic annotation

Associated genes (2):
- lman2l.L (lectin, mannose-binding 2-like L homeolog): implicated via orthology, IEA based on LMAN2L (Hsa)
- lman2l.S (lectin, mannose-binding 2-like S homeolog): implicated via orthology, IEA based on LMAN2L (Hsa)

Disease: autosomal recessive intellectual developmental disorder 52
An autosomal recessive intellectual developmental disorder that has material basis in homozygous mutation in the LMAN2L gene on chromosome 2q11.
Identifier: DOID:0081215
Synonyms: intellectual disability, autosomal recessive 52; mental retardation, autosomal recessive 52; MRT52
Parent terms: is a autosomal recessive intellectual developmental disorder
